# complement receptor activity

Organism: Danio rerio
Source: Gene Ontology annotations
Aspect: molecular function
Evidence codes: IBA biological aspect of ancestor; IEA electronic annotation

Combining with any component or product of the complement cascade and transmitting the signal from one side of the membrane to the other to initiate a change in cell activity.

Genes annotated directly (1):
- cmklr2 (chemerin chemokine-like receptor 2): enables, IEA

Genes annotated directly: enables, IBA (11):
cmklr1l1, cmklrl2, fpr1, si:ch211-171h4.6, si:ch73-160i9.1, si:ch73-160i9.3, si:dkey-117a8.1, si:dkey-211g8.1, si:dkey-42l23.4, si:dkey-42l23.5, si:dkey-42l23.7

Further genes annotated to more specific terms (1):
c5ar1

Identifier: GO:0004875
Parent terms: is a transmembrane signaling receptor activity; is a immune receptor activity
Child terms with annotated genes: complement component C5a receptor activity (1)
